# ICHAD syndrome

Organism: Xenopus laevis
Source: Alliance of Genome Resources disease annotations
Evidence codes: IEA electronic annotation

An immune system disease characterized by onset of immunodysregulation, craniofacial anomalies, hearing impairment, athelia, and developmental delay soon after birth or in early infancy that has material basis in heterozygous gain-of-function mutation in the IKZF2 gene on chromosome 2q34. Affected individuals have recurrent, mainly respiratory, infections and may have autoimmune features.

Associated genes (2):
- ikzf2.L (IKAROS family zinc finger 2 L homeolog): implicated via orthology, IEA based on IKZF2 (Hsa)
- ikzf2.S (IKAROS family zinc finger 2 S homeolog): implicated via orthology, IEA based on IKZF2 (Hsa)

Identifier: DOID:0070796
Synonyms: ICHAD; immunodysregulation, craniofacial anomalies, hearing impairment, athelia, and developmental delay
Parent terms: is a autosomal dominant disease; is a immune system disease; is a Amastia; is a Hearing Loss; is a Developmental Disabilities; is a Craniofacial Abnormalities
